Organism: Mus musculus
Source: RegNetwork

Targets (9):
Runx3 Tie1 Utp3 Bmi1 Runx2 Foxp3 Runx1 Rnf2 Cdk9

Regulator: Cbfb (core binding factor beta)
